GO term: luteinizing hormone signaling pathway
Species: Macaca mulatta
Database: Gene Ontology annotations
Description: A G protein-coupled receptor signaling pathway initiated by luteinizing hormone binding to its receptor on the surface of a target cell, and ending with the regulation of a downstream cellular process.
Identifier: GO:0042700
Synonyms: luteinizing hormone signalling pathway
Parent terms: is a G protein-coupled receptor signaling pathway
Aspect: biological process
Evidence codes: IBA biological aspect of ancestor; IEA electronic annotation

Genes annotated directly (4):
- CGB8 (chorionic gonadotropin, beta polypeptide 8): involved in, IBA
- LHB (luteinizing hormone subunit beta): involved in, IBA
- LHCGR (luteinizing hormone/choriogonadotropin receptor): involved in, IBA; IEA
- LOC114674119 (choriogonadotropin subunit beta): involved in, IBA
